Gene list: mmu-miR-1306-5p
Species: Mus musculus
Database: Enrichr library miRTarBase 2017
Set type: experimentally supported targets of a microRNA
Resource: http://mirtarbase.mbc.nctu.edu.tw/

Genes (21):
S1pr3, Ptprb, Mpg, Bbs1, Elovl1, Lhfpl3, Slc8a2, Slc1a2, Camk2n1, Map3k7, Rab11fip5, Cirsr, Rinl, Cyb561d1, C5ORF52, Slc17a7, Tpmt, Fign, Elovl2, Ap4e1, Frmd3
